Organism: Sus scrofa
Source: Gene Ontology annotations
Aspect: molecular function
Evidence codes: IBA biological aspect of ancestor; IEA electronic annotation

Genes annotated directly (1):
- BBOX1: enables, IEA; IBA

GO term: gamma-butyrobetaine dioxygenase activity
Catalysis of the reaction: 2-oxoglutarate + 4-(trimethylammonio)butanoate + O2 = carnitine + CO2 + succinate.
Identifier: GO:0008336
Synonyms: g-butyrobetaine dioxygenase activity; gamma-butyrobetaine,2-oxoglutarate dioxygenase activity
Parent terms: is a 2-oxoglutarate-dependent dioxygenase activity
